# adult enterocyte

Organism: Drosophila melanogaster
Source: Alliance of Genome Resources curated wild-type expression

Specialized epithelial cell of the adult gut. A large, polyploid, cuboidal or low-columnar epithelial cell with its nucleus in the middle and a mass of microvilli (brush border) on its apical surface. On its basal side, extensive infoldings of the plasma membrane form a labyrinth which fills the lower half of the cell. It is attached to adjacent enterocytes by smooth septate junctions.

Genes expressed here (5):
- lncRNA:CR46040 (long non-coding RNA:CR46040): (adult stage, transcript expression) PMID:36930573
- klu (klumpfuss): (adult stage, in situ reporter) PMID:31566767
- dsx (doublesex): (adult stage, in situ reporter) PMID:20454565
- PGRP-LB (Peptidoglycan recognition protein LB): (adult stage, in situ reporter) PMID:29398649
- GATAe (GATAe): (adult stage, RNA in situ) PMID:26719127

Further genes annotated to more specific terms (17):
ct, Bsg, lambdaTry, EMC3, Sxl, Vha100-2, betaTry, Mvl, mex1, Myo31DF, Nhe2, Sox21a, Tsp2A, msl-2, ttk, lab, EMC1

Identifier: FBbt:00047147
Synonyms: adult EC
Parent terms: is a enterocyte; is a adult epithelial cell; part of adult gut
Child terms with annotated genes: adult midgut enterocyte (18)
